# metal ion transmembrane transporter activity

Organism: Homo sapiens
Source: Harmonizome dataset GO Molecular Function Annotations 2015
Set type: molecular function

Catalysis of the transfer of metal ions from one side of a membrane to the other. (Gene Ontology, GO_0046873)

Genes (394):
SLC9A6, SLC31A2, CALHM1, KCNE3, CHRNA10, SLC23A2, ATP4B, KCNAB2, KCNJ8, ATP7B, ITPR1, KCNA4, KCNJ15, ZDHHC13, KCNA1, CUL5, KCNG4, TRPM3, SLC5A1, SLC6A9, SLC39A5, KCNJ2, KCNJ10, SLC6A13, SLC5A7,
KCNN4, SLC10A1, CACNA1C, CATSPER1, KCNH1, SCN10A, TRPC7, SLC6A11, CNGB1, CACNA2D3, SLC9A4, SLC39A2, HCN4, TMEM38A, SLC11A1, CACNB3, TRPM4, ZDHHC17, SLC32A1, CACNA2D1, SCN2A, KCNQ3, KCNE5, SLC34A2, ATP1A3,
PKD1, KCNC4, SLC6A12, SLC39A3, PDE2A, RYR1, KCNC2, RASA3, KCNIP4, SLC17A7, SCN2B, HTR3A, TRPV3, ATP1B1, FXYD2, CNGA3, AQP1, ASIC1, ASIC4, KCNH5, SLC39A1, KCNH3, TRPA1, ASIC2, SCNN1G,
KCNA6, KCNA3, KCNJ6, DENND5B, TRPV6, KCNJ9, TMC1, SLC4A5, ATP4A, JPH2, TRPM2, KCNH4, KCNK16, TTYH1, SLC39A13, CACNB4, KCNMB3, NALCN, SLC30A6, SLC6A17, SLC39A8, CACNB2, TUSC3, REST, PSEN1,
KCNH2, SLC31A1, FXYD4, SLC1A7, SLC30A3, SLC6A4, ATP12A, ATP2C1, CACNG7, HCN3, ZP3, KCNMB4, HCN2, SCN1A, KCNK5, SLC8A1, CACNA1F, ORAI1, ITPR2, SLC10A6, CACNG5, SCN3A, SCNN1D, SLC4A11, KCNK6,
SLC9A1, KCND2, CCT8L2, ATP1A1, KCNJ1, SLC9A3, MRS2, NIPA1, SLC39A10, SCN4A, SLC8B1, ATP2B1, SLC24A3, CACNA2D2, ATP1B3, SLC24A5, KCNC3, SLC11A2, CACNA1S, KCNA5, MAGT1, KCNA7, CACNB1, JPH3, SLC28A1,
KCNK15, KCNH6, SLC13A2, ASIC5, SLC34A3, CACNA1I, SLC39A11, TMEM38B, ATP2B2, KCNK7, SLC20A1, SLC6A14, CNGB3, MTMR6, KCNJ5, SLC6A2, KCNG2, KCNQ4, ITPR3, SLC10A4, ABCC9, SHROOM2, KCNB1, CATSPER3, CNGA4,
KCNE2, KCNS1, ABCC8, TRAPPC10, CACNA2D4, KCNJ12, SLC30A1, SLC13A1, MS4A12, SLC5A5, TMC2, GRIN2B, SLC9A8, KCNK17, SCN1B, KCNJ4, SLC17A2, SLC38A1, CCS, SLC9A9, KCNK4, GRIN2A, KCNK1, HPN, SLC9A5,
RYR3, SLC1A4, CLDN16, KCNU1, SLC10A2, TRPC4, KCNV2, ABCB11, SLC39A14, NCS1, CACNG2, SLC6A20, SLC4A10, SLC10A5, SLC10A3, TRPC6, GRIN3B, KCNT2, CATSPER2, ASIC3, KCNAB3, KCNN3, PKD2L1, CACNA1E, TPCN2,
SLC24A1, PKD1L1, CHRNA9, SCN9A, SLC6A3, ATP1A2, SLC24A2, SLC1A6, HCN1, SLC28A3, KCNJ14, TRPC1, KCND1, KCNS2, KCNJ3, MCOLN1, TRPM7, ATP2B4, ATOX1, SLC6A8, SLC6A19, CACNG1, SLC4A9, TRPV5, KCNJ13,
SLC20A2, SLC6A16, SLC39A7, SLC30A8, KCNG3, CACNA1B, SCN11A, CACNG3, KCNH8, KCNE1, SLC28A2, SLC6A18, SLC5A6, KCNMB2, KCNIP1, ATP7A, SLC1A3, SLC6A5, CACNA1H, SLC25A37, SCN3B, SLC5A2, KCNK9, SLC23A1, TRPM5,
SLC6A6, KCNIP3, KCNQ2, CACNG4, SLC13A4, NIPAL1, SLC4A4, ATP1A4, TRPV1, GPM6A, KCNK12, PKD2, SLC17A3, KCNJ16, SLC30A4, ATP2B3, TRPM6, SLC6A7, PANX1, TRPV2, SLC30A5, OPRM1, LOXHD1, SLC39A6, SCN4B,
SLC39A4, SLC9A2, SLC8A3, KCNK2, KCNE4, KCNK13, ITGAV, SLC13A5, KCNJ11, KCNB2, CNGA2, ATP2A1, SLC24A4, PKD2L2, SLC13A3, SCN8A, CACNA1G, TRPC5, KCNMA1, NIPA2, DENND5A, SLC3A2, NIPAL3, IL1RAPL1, SCNN1B,
SCN5A, NIPAL2, KCNAB1, FKBP1B, KCNA10, SLC40A1, CACNG6, ATP2A3, KCNQ5, KCNH7, TRPC3, RYR2, TRPM1, MMGT1, SLC1A1, KCNK10, SLC1A2, CATSPER4, SCN7A, SLC6A15, SLC6A1, KCNS3, TMEM37, KCNA2, CACNG8,
SLC39A9, PKDREJ, SCNN1A, KCNV1, SLC1A5, CNGA1, P2RX1, GAS6, KCNIP2, ATP2A2, SLC4A8, GRIN1, CACNA1D, KCNF1, SLC39A12, KCNK18, SLC4A7, KCNG1, KCNN1, STIM2, TRPV4, KCNK3, KCNQ1, SLC17A4, KCND3,
SLC8A2, ATP1B2, PKD1L3, GRIN3A, AOC1, KCNMB1, KCNT1, TMEM266, TPCN1, NIPAL4, MCU, GRM7, SLC9A7, CACNA1A, CACFD1, KCNN2, KCNC1, ATP2C2, TRPM8

Link: http://amigo.geneontology.org/amigo/term/GO:0046873
